# somatic diversification of immunoglobulins

Organism: Homo sapiens
Source: miEAA, miRPathDB GO Biological process mature

microRNAs (4):
hsa-miR-187-3p hsa-miR-503-3p hsa-miR-6070 hsa-miR-145-5p
